Organism: Mus musculus
Source: Alliance of Genome Resources disease annotations
Evidence codes: IEA electronic annotation

Associated genes (1):
- Apoa5 (apolipoprotein A-V): implicated via orthology, IEA based on APOA5 (Hsa)

Disease: hyperlipoproteinemia type V
A severe type of hyperlipidemia, sometimes familial, that is characterized by the elevation of both plasma CHYLOMICRONS and TRIGLYCERIDES contained in VERY-LOW-DENSITY LIPOPROTEINS. Type V hyperlipoproteinemia is often associated with DIABETES MELLITUS and is not caused by reduced LIPOPROTEIN LIPASE activity as in HYPERLIPOPROTEINEMIA TYPE I .
Identifier: DOID:1171
Synonyms: familial hyperlipoproteinemia type 5; familial hyperlipoproteinemia type V; Fredrickson type V lipaemia; hyperchylomicronemia late onset; Hyperchylomicronemia With Hyperprebetalipoproteinemia, Familial; Hyperlipemia, Combined Fat And Carbohydrate Induced
Parent terms: is a familial hyperlipidemia; is a Hypertriglyceridemia; is a Hyperlipoproteinemias
